# hydrolase activity, acting on carbon-nitrogen (but not peptide) bonds, in cyclic amides

Organism: Xenopus tropicalis
Source: Gene Ontology annotations
Aspect: molecular function
Evidence codes: IBA biological aspect of ancestor; IEA electronic annotation

Catalysis of the hydrolysis of any non-peptide carbon-nitrogen bond in a cyclic amide.

Genes annotated directly (3):
- cad (carbamoyl-phosphate synthetase 2, aspartate transcarbamylase, and dihydroorotase): enables, IEA
- amdhd1 (amidohydrolase domain containing 1): enables, IEA
- XB5950266 (allantoinase, mitochondrial-like): enables, IEA

Genes annotated directly: enables, IBA (5):
crmp1, dpysl2, dpysl3, dpysl4, dpysl5

Further genes annotated to more specific terms (8):
dclre1a, dclre1b, dpep1, dpys, LOC100498039, mblac2, oplah, urah

Identifier: GO:0016812
Parent terms: is a hydrolase activity, acting on carbon-nitrogen (but not peptide) bonds
Child terms with annotated genes: allantoinase activity (2); dihydroorotase activity (1); dihydropyrimidinase activity (1); beta-lactamase activity (4); 5-oxoprolinase (ATP-hydrolyzing) activity (1); hydroxyisourate hydrolase activity (1); imidazolonepropionase activity (1)
